Disease: pyridoxine-dependent epilepsy
Species: Homo sapiens
Database: GenCC gene-disease validity submissions
Identifier: MONDO:0009945

Genes (2):
- PLPBP (pyridoxal phosphate binding protein): supportive (autosomal recessive, Orphanet) PMID:27912044; definitive (autosomal recessive, ClinGen) PMID:27912044 PMID:28391250
- ALDH7A1 (aldehyde dehydrogenase 7 family member A1): definitive (autosomal recessive, ClinGen) PMID:16491085 PMID:17721876; definitive (autosomal recessive, Illumina) PMID:16491085 PMID:17721876; supportive (autosomal recessive, Orphanet) PMID:20301659
